decreased cellular bisphosphoglyceric acid level
Schizosaccharomyces pombe, PomBase single-locus phenotype annotations

A cell phenotype observed in the vegetative growth phase of the life cycle in which the amount of bisphosphoglyceric acid measured in the cell is lower than normal.

Identifier: FYPO:0006970
Synonyms: decreased cellular bisphosphoglyceric acid level during vegetative growth; decreased level of bisphosphoglyceric acid in cell; reduced cellular bisphosphoglyceric acid level
Parent terms: is a decreased level of substance in cell during vegetative growth

Genes whose perturbation gives this phenotype (1):
- cwh43 (glycosylceramide biosynthesis protein): cwh43-G753R (amino_acid_mutation, Not assayed or wild type, Other) PMID:30072439
